Transcription factor: ZNF600 (zinc finger protein 600)
Species: Homo sapiens
Database: ChEA3 tissue library, all tissues
Content: genes co-expressed with the factor in samples of this tissue

Co-expressed genes (300):
AC005042.2, CDY4P, RP11-532F6.2, LL0XNC01-116E7.1, RP11-475E11.2, RP11-649E7.8, AC016577.1, RP4-539M6.19, CD300A, RPL23AP26, NDUFS5P3, SGK2, SLX9, RP11-241F15.7, RBM6, CHIC1, NECTIN4-AS1, GPR119, ADGRG5, CREBRF, RP11-110I1.5, RPL29P22, INTS6, LGALS9C, OR2B11,
DNAJC16, ERVV-1, SH2D1B, EXOG, PRAMEF17, BCL2L13, PIGF, GIMAP7, RP4-635A23.3, PRF1, ELOBP1, ZNF808, RP11-44F14.1, RP11-1114A5.6, NIPAL2, CACNA1F, RP13-122B23.9, TBK1, LA16C-360H6.2, HNRNPA1P36, PYHIN1, DZANK1, AC005176.2, RPL7L1P3, C19orf25,
AL355480.4, AC004980.9, KLRF1, ZNF578, ITK, INGX, CTSW, C15orf62, ATG12, NEK2P4, INO80, SYF2, KIAA0586, SLC9C1, VMAC, SLAMF6, RP11-113C12.2, IRAK4, IL2RG, FBXO22, HNRNPA3P12, PTGDR, RP11-1017G21.3, C1GALT1P2, FBXO36,
RP11-85G20.1, TRIM60, KLRD1, METTL15, AP003068.18, RP1-130G2.1, CDC42SE2, PRR5, ZBTB8OSP2, PDCD4, LGALS9B, BZW2, RP11-665C16.9, PTPN7, TCF23, TRDV2, STX8P1, AC008264.4, DENND2C, RP11-568K15.1, OCLN, SLC25A45, CD300LD, SMU1, RNF125,
RP11-60C6.5, JAK3, CTA-313A17.3, RASSF1, CDK2AP2P2, TBKBP1, DPH1, TRDC, NUMB, UBE4A, RAB21, KANSL3, TTPA, RP11-383G6.4, PRKCH, YWHAQP5, PTMAP4, MCOLN3, TSC22D3, PPP1R36, RHOH, RP5-1065J22.4, ZNG1E, MAP4K2, RP11-578F21.6,
FBXO8, TMEM236, AP006285.1, AP006285.2, RPL36P16, C16orf54, SLFN12L, ETF1P1, DNAJC15, RSRP1, IL40, SAMD3, PRSS40A, ACP6, CD96, RP11-454F8.2, RP11-4M23.4, RPS26P47, PSME2, RPL5P33, CASP8, MRGPRX1, CTD-2666L21.3, ACOT13, CMC1,
DENND2D, RP11-632K20.2, STRC, IMPDH1P10, RP11-210N13.1, NCR1, CTC-479C5.12, DENND4A, GTF2IP7, IKZF3, MLH3, RPS26P2, SMAGP, ANAPC1P1, MTMR14, CTC-260E6.12, ZNF667, LLPH, ARHGEF3, IDO2, SNAPC5, ZNF761, APOBEC3D, MFSD8, STK17B,
RPS12, SLC22A13, ZNF99, ANGPT1, TMEM52B, NCOA2, SPATA31A7, RP11-809N15.3, IPO7P2, AC011406.2, RP11-108B14.4, LDHAL6A, RP11-383F6.1, LTV1, ZNF486, TRPM6, SYNRG, KCNC4, RP11-55J15.2, STAMBPL1, SPG11, CATSPERB, RP5-961K14.2, EIF4EP1, RP11-2I17.1,
FHIT, ELAPOR1, NPAT, RP11-266L9.1, C10orf95, SLC22A11, IL15RA, FLI1, TRIML2, PMS2P4, BIN2, TTC1, AC000367.1, ZNF729, TMEM80, CNTD1, RP5-1052M9.1, IL12RB1, AC105402.2, RP11-525E9.1, DNMT3L, HLA-L, GPX7, RDH10, RP11-566K19.12,
TRAV8-2, RP11-77H9.1, AP000721.4, CCNH, IRF9, USHBP1, PFN1P8, AC007326.1, ZNF816, ARL17B, CTD-2311M21.2, LRRC37B, GPR4, POLN, PARP8, TMEM68, CD160, CH507-9B2.2, B2M, ZNF611, VENTX, DIS3L, C9orf78, ZNF546, STN1,
ZPBP2, TIMM9P2, ELF1, ASH1L, RNF113A, HSPE1P27, PPWD1, DIP2A, HNRNPCP1, INO80C, TLR3, ZNF778, RP11-193E15.4, TES, CD2, ST8SIA6, AQP6, ZNF829, EXD1, FOXI3, CLLU1, AC016712.1, RP11-778D9.4, PTMAP8, MRPS18B,
LAT, CLEC2D, DNM1P46, CEP76, LAIR1, IL2RB, RP11-678L1.1, SP100, TRIM22, ZNF814, ZNF619, SAP18P2, RINL, ZBTB25, FAM221B, RBM48, C6orf62, ARHGDIB, SLC41A2, ZMYM1, CDC42P3, MICOS13, RP11-147I3.1, DENND10, ENTPD1
